Organism: Caenorhabditis elegans
Source: Gene Ontology annotations
Aspect: biological process
Evidence codes: IBA biological aspect of ancestor

Genes annotated directly (1):
- oatr-1 (putative ornithine aminotransferase, mitochondrial): involved in, IBA

GO term: L-arginine catabolic process
The chemical reactions and pathways resulting in the breakdown of L-arginine.
Identifier: GO:0006527
Synonyms: arginine breakdown; arginine catabolism; arginine degradation
Parent terms: is a arginine metabolic process; is a amino acid catabolic process; is a proteinogenic amino acid catabolic process
